# negative regulation of protein neddylation (GO:2000435)

Organism: Homo sapiens
Source: miEAA, GO Annotations indirect mature

microRNAs (76):
hsa-miR-100-5p, hsa-miR-1206, hsa-miR-1207-5p, hsa-miR-1233-3p, hsa-miR-1270, hsa-miR-1277-5p, hsa-miR-129-1-3p, hsa-miR-129-2-3p, hsa-miR-1303, hsa-miR-130a-3p, hsa-miR-130b-3p, hsa-miR-148a-3p, hsa-miR-148b-3p, hsa-miR-150-3p, hsa-miR-152-3p, hsa-miR-16-5p, hsa-miR-182-5p, hsa-miR-185-5p, hsa-miR-186-5p, hsa-miR-18a-5p, hsa-miR-1910-3p, hsa-miR-19a-3p, hsa-miR-19b-3p, hsa-miR-2113, hsa-miR-223-5p,
hsa-miR-298, hsa-miR-300, hsa-miR-301a-3p, hsa-miR-301b-3p, hsa-miR-3200-5p, hsa-miR-328-3p, hsa-miR-3606-3p, hsa-miR-3666, hsa-miR-3714, hsa-miR-381-3p, hsa-miR-3919, hsa-miR-3942-3p, hsa-miR-4295, hsa-miR-4306, hsa-miR-4531, hsa-miR-454-3p, hsa-miR-4644, hsa-miR-4693-3p, hsa-miR-4696, hsa-miR-4709-5p, hsa-miR-4736, hsa-miR-4763-3p, hsa-miR-4766-5p, hsa-miR-4795-3p, hsa-miR-484,
hsa-miR-5009-3p, hsa-miR-5011-5p, hsa-miR-505-5p, hsa-miR-5100, hsa-miR-511-3p, hsa-miR-513a-3p, hsa-miR-513c-3p, hsa-miR-5192, hsa-miR-5197-5p, hsa-miR-548ac, hsa-miR-548bb-3p, hsa-miR-548c-3p, hsa-miR-548d-3p, hsa-miR-548h-3p, hsa-miR-548z, hsa-miR-5580-3p, hsa-miR-5680, hsa-miR-6083, hsa-miR-615-3p, hsa-miR-620, hsa-miR-624-3p, hsa-miR-6511a-5p, hsa-miR-6853-3p, hsa-miR-7150, hsa-miR-92a-3p,
hsa-miR-93-3p
